# abnormality of eosinophils

Organism: Homo sapiens
Source: Harmonizome dataset HPO Gene-Disease Associations
Set type: phenotype
Association: gene-phenotype associations by mapping disease genes to disease phenotypes
Measurement: association by data aggregation

An eosinophil abnormality. (Human Phenotype Ontology, HP_0001879)

Genes (23):
- ADA (adenosine deaminase)
- ADAM17 (ADAM metallopeptidase domain 17)
- CAPN3 (calpain 3)
- CASP10 (caspase 10)
- CD247 (CD247 molecule)
- CHD7 (chromodomain helicase DNA binding protein 7)
- DCLRE1C (DNA cross-link repair 1C)
- DOCK8 (dedicator of cytokinesis 8)
- ELANE (elastase, neutrophil expressed)
- FAS (Fas cell surface death receptor)
- FASLG (Fas ligand)
- IKBKG (inhibitor of nuclear factor kappa B kinase regulatory subunit gamma)
- IL2RG (interleukin 2 receptor subunit gamma)
- IL7R (interleukin 7 receptor)
- KIT (KIT proto-oncogene, receptor tyrosine kinase)
- LIG4 (DNA ligase 4)
- PDGFRA (platelet derived growth factor receptor alpha)
- RAG1 (recombination activating 1)
- RAG2 (recombination activating 2)
- RBM8A (RNA binding motif protein 8A)
- RMRP (RNA component of mitochondrial RNA processing endoribonuclease)
- SLC46A1 (solute carrier family 46 member 1)
- STAT3 (signal transducer and activator of transcription 3)

Link: http://compbio.charite.de/hpoweb/showterm?id=HP:0001879
